Organism: Gallus gallus
Source: miRDB v6.0
Method: targets predicted by MirTarget, scored from 50 to 100; a score above 80 is most likely real

Predicted targets, score 80 to 90 (47):
ABCB10 ABHD18 ASB7 BBX BORCS5 C1QB CECR1 CEP170 CHDH CHN2 CLIP2 CTDSPL DAZL DCAF13 DNM1L FGF7 FOXK1 GABRA5 HEBP2 INPP4A IPO7 KDM6A LIAS MLF1 NUBP2
OSBPL3 PFKP PHC3 PHF21A PHRF1 POF1B RARRES1 RICTOR RNFT1 SIGLEC15 SLC24A3 SLC38A6 SULF2 SYNGR3 TIMM22 TM9SF3 TMPRSS12 TP73 TPP2 TSPAN17 ZBTB43 ZIC4

Predicted targets, score 90 to 100 (19):
RUBCN, LNX1, PDS5A, MOSPD2, KCNS2, FADS1, COMMD6, SLC33A1, APCDD1, LPIN2, ZFHX3, BCL6, KCNK9, FNDC7, MFSD4A, IDH3A, RNF149, TOB2, LFNG

Transcript models since retired from RefSeq, score 80 or more (38):
- XM_001233226
- XM_004937046
- XM_004938282
- XM_004938467
- XM_004938480
- XM_004938482
- XM_004938488
- XM_004938489
- XM_004947050
- XM_015275443
- XM_015275834
- XM_015277773
- XM_015277780
- XM_015279367
- XM_015279369
- XM_015279374
- XM_015279375
- XM_015280321
- XM_015281563
- XM_015281564
- XM_015281565
- XM_015281831
- XM_015281832
- XM_015281833
- XM_015281836
- XM_015281838
- XM_015281969
- XM_015284690
- XM_015286512
- XM_015286513
- XM_015286718
- XM_015290834
- XM_015290835
- XM_015290836
- XM_015292547
- XM_015296716
- XM_015297371
- XM_015299459

microRNA: gga-miR-6707-5p
